# BCKDK (branched chain keto acid dehydrogenase kinase)

Organism: Homo sapiens
Source: KEA3, mentha library
Content: binding partners from mentha

Interacting proteins (29):
APP, BCKDHA, CAB39, CAB39L, CETN1, CETN2, CETN3, EPS8, GCNT3, ISLR, LGALS3BP, LSM8, MAPK6, METTL21C, MRPL12, NDUFA10, NIT1, NR5A2, OBI1, PPM1A, PPM1K, RTCA, SPTA1, STAT3, SUMO1,
TERF2, TNS2, TSLIG3B, WDTC1
